Organism: Homo sapiens
Source: Enrichr library lncHUB lncRNA Co-Expression
Set type: genes whose expression correlates most with the named gene across public RNA-seq samples
Resource: https://amp.pharm.mssm.edu/lnchub/

Genes (100):
- STPG2 (sperm tail PG-rich repeat containing 2)
- ASB18 (ankyrin repeat and SOCS box containing 18)
- FGF23 (fibroblast growth factor 23)
- SIAH3 (siah E3 ubiquitin protein ligase family member 3)
- MIP (major intrinsic protein of lens fiber)
- XPNPEP3 (X-prolyl aminopeptidase 3)
- EBF1 (EBF transcription factor 1)
- OR4K2 (olfactory receptor family 4 subfamily K member 2)
- PCDHB1 (protocadherin beta 1)
- SREK1IP1 (SREK1 interacting protein 1)
- OR5W2 (olfactory receptor family 5 subfamily W member 2)
- OR6C65 (olfactory receptor family 6 subfamily C member 65)
- OR5C1 (olfactory receptor family 5 subfamily C member 1)
- CD160 (CD160 molecule)
- PROP1 (PROP paired-like homeobox 1)
- ZAN (zonadhesin)
- GOLGA6L2 (golgin A6 family like 2)
- GOLGA6C (golgin A6 family member C)
- SLC19A4P (solute carrier family 19 member 4, pseudogene)
- FAM78B (family with sequence similarity 78 member B)
- KIR3DX1 (killer cell immunoglobulin like receptor, three Ig domains X1 (pseudogene))
- IL23R (interleukin 23 receptor)
- PRG3 (proteoglycan 3, pro eosinophil major basic protein 2)
- TAAR5 (trace amine associated receptor 5)
- MSANTD1 (Myb/SANT DNA binding domain containing 1)
- ZIM3 (zinc finger imprinted 3)
- RTP1 (receptor transporter protein 1)
- GLT6D1 (glycosyltransferase 6 domain containing 1)
- LRRC74B (leucine rich repeat containing 74B)
- CATSPER4 (cation channel sperm associated 4)
- SLC35G3 (solute carrier family 35 member G3)
- SKIDA1 (SKI/DACH domain containing 1)
- TMC1 (transmembrane channel like 1)
- DAOA (D-amino acid oxidase activator)
- TEKTL1 (tektin like 1)
- GVQW3 (GVQW motif containing 3)
- TRIM64C (tripartite motif containing 64C)
- OR2B3 (olfactory receptor family 2 subfamily B member 3)
- ASB15 (ankyrin repeat and SOCS box containing 15)
- TMEM271 (transmembrane protein 271)
- OR9Q1 (olfactory receptor family 9 subfamily Q member 1)
- LYPD4 (LY6/PLAUR domain containing 4)
- FBXO48 (F-box protein 48)
- NFILZ (NFIL3 like basic leucine zipper)
- GOLGA8F (golgin A8 family member F)
- RBMX2 (RNA binding motif protein X-linked 2)
- FAM221B (family with sequence similarity 221 member B)
- DAND5 (DAN domain BMP antagonist family member 5)
- GOLGA6A (golgin A6 family member A)
- SCLT1 (sodium channel and clathrin linker 1)
- KLHL10 (kelch like family member 10)
- GALNTL5 (polypeptide N-acetylgalactosaminyltransferase like 5)
- OR6S1 (olfactory receptor family 6 subfamily S member 1)
- OR10K1 (olfactory receptor family 10 subfamily K member 1)
- TEX51 (testis expressed 51)
- CRYGA (crystallin gamma A)
- PPP5D1P (PPP5 tetratricopeptide repeat domain containing 1, pseudogene)
- SPATA31D4 (SPATA31 subfamily D member 4)
- C10orf67 (chromosome 10 open reading frame 67)
- OR5A1 (olfactory receptor family 5 subfamily A member 1)
- KCNJ14 (potassium inwardly rectifying channel subfamily J member 14)
- TRIM75 (tripartite motif containing 75)
- C20orf203 (chromosome 20 open reading frame 203)
- PRSS37 (serine protease 37)
- SLC35G5 (solute carrier family 35 member G5)
- CST8 (cystatin 8)
- EXD1 (exonuclease 3'-5' domain containing 1)
- DEFB118 (defensin beta 118)
- SPATA4 (spermatogenesis associated 4)
- GJD4 (gap junction protein delta 4)
- CYLC2 (cylicin 2)
- CBLL2 (Cbl proto-oncogene like 2)
- GOLGA6D (golgin A6 family member D)
- OR6C76 (olfactory receptor family 6 subfamily C member 76)
- SHOX (SHOX homeobox)
- OR10K2 (olfactory receptor family 10 subfamily K member 2)
- NTMT2 (N-terminal Xaa-Pro-Lys N-methyltransferase 2)
- OR2AT4 (olfactory receptor family 2 subfamily AT member 4)
- DKKL1 (dickkopf like acrosomal protein 1)
- SPAM1 (sperm adhesion molecule 1)
- DEPDC4 (DEP domain containing 4)
- CRX (cone-rod homeobox)
- TEX54 (testis expressed 54)
- OR7A17 (olfactory receptor family 7 subfamily A member 17)
- NCR1 (natural cytotoxicity triggering receptor 1)
- SLC35G4 (solute carrier family 35 member G4)
- SPATA3 (spermatogenesis associated 3)
- SEC14L3 (SEC14 like lipid binding 3)
- UBE3D (ubiquitin protein ligase E3D)
- GSTT4 (glutathione S-transferase theta 4)
- TMEM225 (transmembrane protein 225)
- GOLGA6B (golgin A6 family member B)
- CMTM1 (CKLF like MARVEL transmembrane domain containing 1)
- DUSP19 (dual specificity phosphatase 19)
- DEFB105A (defensin beta 105A)
- OR5AP2 (olfactory receptor family 5 subfamily AP member 2)
- NEK5 (NIMA related kinase 5)
- TMPRSS12 (transmembrane serine protease 12)
- GOLGA8G (golgin A8 family member G)
- MINAR2 (membrane integral NOTCH2 associated receptor 2)

Set: LINC01492
